Gene list: GRK1
Species: Homo sapiens
Database: Harmonizome dataset Kinase Library Serine Threonine Kinome Atlas
Description: G protein-coupled receptor kinase 1. This gene encodes a member of the guanine nucleotide-binding protein (G protein)-coupled receptor kinase subfamily of the Ser/Thr protein kinase family. The protein phosphorylates rhodopsin and initiates its deactivation. Defects in GRK1 are known to cause Oguchi disease 2 (also known as stationary night blindness Oguchi type-2). [provided by RefSeq, Jul 2008] (NCBI Entrez Gene Database, 6011)
Set type: kinase
Association: substrate-kinase associations from high-thorughput phosphoproteomics data
Measurement: protein phosphorylation by PSPA

Genes (100):
NEMF, SNX6, NCOR2, FTO, CXXC1, NPM1, NEK1, AKAP13, USP20, ARID3A, ZC3H11A, NFKBIL1, CA9, STK4, EIF1AD, CHD3, U2SURP, UBE2O, BRCA1, PCGF6, NES, EFTUD2, POLR3GL, C1orf21, RBBP6,
PLEKHG6, THOC5, POLR1G, PCMTD1, CARMIL1, PRPF38A, NOB1, ZMYM3, OTUD5, BZW1, BZW2, FURIN, IWS1, RANBP2, NUCLEOLIN, FRMD3, MICAL1, MIER1, NPHP1, PAK1, CLGN, SMARCA4, PRKCB, ZNF579, ZCRB1,
VPS13D, WAPL, NASP, RIC8B, ZNF219, CBX1, WDR43, WDR44, DCLK1, PAWR, TP53BP1, ZEB1, ANTXR1, ZNF276, SORBS1, G3BP1, XRCC1, NOTCH2, RAPGEF6, USP6NL, FXR2, XIRP2, NDE1, MAGED4B, MYBBP1A,
PRDM4, GTF2A1, IRX2, GPRASP2, SMC4, POLR1A, DZIP1, WAC, ANK2, RBM33, ATG4B, JMY, PRKAR1B, PURB, BRD4, BRD2, BRD3, ARHGAP29, CCDC8, DEK, MUC5AC, TAF4, LRATD2, TMPO, RSPH1
